Organism: Mus musculus
Source: MSigDB 2026.2.Mm, Mammalian Phenotype Ontology

Members (14):
- Dlx5 (distal-less homeobox 5)
- Dlx6 (distal-less homeobox 6)
- Ednra (endothelin receptor type A)
- Fgfr1 (fibroblast growth factor receptor 1)
- Foxc2 (forkhead box C2)
- Gas1 (growth arrest specific 1)
- Gata3 (GATA binding protein 3)
- Hmx1 (H6 homeobox 1)
- Hoxa2 (homeobox A2)
- Nkx3-2 (NK3 homeobox 2)
- Pitx1 (paired-like homeodomain transcription factor 1)
- Prrx1 (paired related homeobox 1)
- Tbx1 (T-box 1)
- Tshz1 (teashirt zinc finger family member 1)

Gene list: MP_ABNORMAL_GONIAL_BONE_MORPHOLOGY
any structural anomaly of the investing bone that lies on the surface of the malleus
Exact source: MP:0008380
